Organism: Nakaseomyces glabratus CBS 138
Source: Gene Ontology annotations
Aspect: biological process
Evidence codes: IEA electronic annotation

Genes annotated directly (1):
- VIP1 (inositol polyphosphate kinase VIP1): acts upstream of or within, IEA

GO term: regulation of mitotic spindle elongation (spindle phase three)
Any process that modulates the frequency, rate or extent of the cell cycle process in which the distance is lengthened between poles of the mitotic spindle during mitotic anaphase B (spindle phase three).
Identifier: GO:0110162
Parent terms: is a regulation of mitotic spindle elongation; is a regulation of mitotic spindle organization
Regulates: regulates mitotic spindle elongation (spindle phase three)
